meiosis I cell cycle process
Bos taurus, Gene Ontology annotations

A process that contributes to the first meiotic division. The first meiotic division is the reductive division resulting in the separation of homologous chromosome pairs.

Identifier: GO:0061982
Synonyms: first meiotic cell division
Parent terms: is a meiotic cell cycle process
Child terms with annotated genes: meiotic DNA recombinase assembly (1); meiotic strand invasion (1); meiotic mismatch repair (2); meiotic DNA repair synthesis (1); resolution of meiotic recombination intermediates (9); meiotic gene conversion (1); meiosis I (72); G2/MI transition of meiotic cell cycle (1); meiotic DNA double-strand break formation (6); metaphase/anaphase transition of meiosis I (1)
Aspect: biological process
Evidence codes: IEA electronic annotation

Genes annotated directly (3):
- A0AAA9SSU7: involved in, IEA
- G3X834: involved in, IEA
- PRDM9 (PR domain containing 9): involved in, IEA

Further genes annotated to more specific terms (76):
A0A3Q1LIK2, ANKLE1, ATM, BAG6, BIRC5, BRCA2, BRDT, BRIP1, BRME1, BTBD18, C10H14orf39, C3H1orf146, CDC20, CENPS, CENPX, CNTD1, DDX4, DMC1, DNMT3L, ERCC4, FANCD2, FANCM, FIGNL1, FIRRM, FOXJ2,
G3MYU8, GSK3B, HFM1, HORMAD1, HORMAD2, HSF2BP, IHO1, KASH5, M1AP, MEI4, MEIOC, MLH1, MND1, MSH5, NDC80, PMS2, PSMC3IP, PTTG1, RAD51, RAD51C, RAD51D, REC114, RMI1, RNF212, RNF212B,
RPL10, RPL10L, SGO1, SGO2, SHOC1, SIRT7, SKP1, SLC25A31, SPATA22, SPO11, SYCE1, SYCE1L, SYCE3, SYCP1, TDRD9, TERB1, TERB2, TEX11, TEX12, TEX15, TOP2A, TRIP13, UCHL3, ZCWPW1, ZSCAN21,
ZWINT
